Structure: vagus ganglion (part 1 of 2)
Species: Mus musculus
Database: Alliance of Genome Resources curated wild-type expression
Identifier: EMAPA:16798
Parent terms: is a cranial ganglion
Child terms with annotated genes: inferior vagus ganglion (63); superior vagus ganglion (29)
Aspect: anatomical structure

Genes expressed here (1154):
- Rtl8a (retrotransposon Gag like 8A): (TS23, RNA in situ) PMID:21267068
- Fbxo7: (TS23, RNA in situ) PMID:21267068
- Trpm7: (TS28, RT-PCR) PMID:19850157; (TS27, RT-PCR) PMID:19850157
- Sgsm3: (TS23, RNA in situ) PMID:21267068
- Actl6b (actin-like 6B): (TS23, RNA in situ) PMID:21267068
- Drd5: (TS23, RNA in situ) PMID:21267068
- Snrpn: (TS23, RNA in situ) PMID:21267068
- Gpr162: (TS23, RNA in situ) PMID:21267068
- Six2: (TS23, RNA in situ) PMID:21267068
- Hmg20a: (TS23, RNA in situ) PMID:21267068
- Acbd5: (TS23, RNA in situ) PMID:21267068
- Scn5a: (TS23, RNA in situ) PMID:21267068
- Mapk1: (TS17, immunohistochemistry) PMID:12925581
- Atad1: (TS23, RNA in situ) PMID:21267068
- Reg3b: (TS27, RNA in situ) PMID:21681751
- Mir188: (TS23, RNA in situ) PMID:21267068
- Trpc3 (transient receptor potential cation channel, subfamily C, member 3): (TS22, RT-PCR) PMID:17480026; (TS28, RT-PCR) PMID:17480026; 3 more
- Fscn1: (TS17, RNA in situ) PMID:15465486; (TS20, RNA in situ) PMID:15465486; 1 more
- Ccdc85a: (TS23, RNA in situ) PMID:21267068
- Fads3: (TS23, RNA in situ) PMID:21267068
- Klf7: (TS23, RNA in situ) PMID:21267068
- Iglon5: (TS23, RNA in situ) PMID:21267068
- Rtl8c: (TS23, RNA in situ) PMID:21267068
- Morn4: (TS23, RNA in situ) PMID:21267068
- Nceh1: (TS23, RNA in situ) PMID:21267068
- Flywch1: (TS23, RNA in situ) PMID:21267068
- Samd10 (sterile alpha motif domain containing 10): (TS23, RNA in situ) PMID:21267068
- Tecr: (TS23, RNA in situ) PMID:21267068
- Gripap1: (TS23, RNA in situ) PMID:21267068
- Onecut3: (TS23, RNA in situ) PMID:21267068
- Slc9a6: (TS23, RNA in situ) PMID:21267068
- Dync1h1: (TS23, RNA in situ) PMID:21267068
- Slc4a3: (TS23, RNA in situ) PMID:21267068
- Rps6kl1: (TS23, RNA in situ) PMID:21267068
- Alkbh8: (TS23, RNA in situ) PMID:21267068
- Cdk5r2: (TS23, RNA in situ) PMID:21267068
- Vps33a: (TS23, RNA in situ) PMID:21267068
- Phox2b: (TS17, RNA in situ) PMID:9374403; (TS21, immunohistochemistry) PMID:14627646; 1 more
- Slc35e1: (TS23, RNA in situ) PMID:21267068
- Them4 (thioesterase superfamily member 4): (TS23, RNA in situ) PMID:21267068
- Insig1 (insulin induced gene 1): (TS23, RNA in situ) PMID:21267068
- Retreg2: (TS23, RNA in situ) PMID:21267068
- Rad51b: (TS23, RNA in situ) PMID:21267068
- Adgrg1: (TS23, RNA in situ) PMID:21267068
- Tafa4 (TAFA chemokine like family member 4): (TS23, RNA in situ) PMID:21267068
- Zmym3: (TS23, RNA in situ) PMID:21267068
- Khdc3: (TS23, RNA in situ) PMID:21267068
- Hap1: (TS23, RNA in situ) PMID:21267068
- Jdp2: (TS23, RNA in situ) PMID:21267068
- Eeig2: (TS23, RNA in situ) PMID:21267068
- Rpl35a (ribosomal protein L35A): (TS23, RNA in situ) PMID:21267068
- Zbed6: (TS23, RNA in situ) PMID:21267068
- Gde1: (TS23, RNA in situ) PMID:21267068
- Kcnc4: (TS23, RNA in situ) PMID:21267068
- Atp6v1b2: (TS23, RNA in situ) PMID:21267068
- Adam23: (TS23, RNA in situ) PMID:21267068
- Gm5577: (TS23, RNA in situ) PMID:21267068
- Uqcrb: (TS23, RNA in situ) PMID:21267068
- Polr1d: (TS23, RNA in situ) PMID:21267068
- Hectd4: (TS23, RNA in situ) PMID:21267068
- Klc1: (TS23, RNA in situ) PMID:21267068
- Amz2: (TS23, RNA in situ) PMID:21267068
- Entpd3: (TS23, RNA in situ) PMID:21267068
- Pfkp: (TS23, RNA in situ) PMID:21267068
- Tagln3: (TS23, RNA in situ) PMID:21267068
- Zfp804a: (TS23, RNA in situ) PMID:21267068
- Trim36: (TS23, RNA in situ) PMID:21267068
- Zrsr2-ps1: (TS23, RNA in situ) PMID:21267068
- Dynlt3: (TS23, RNA in situ) PMID:21267068
- Kcnmb4: (TS23, RNA in situ) PMID:21267068
- Sucla2: (TS23, RNA in situ) PMID:21267068
- Schip1: (TS23, RNA in situ) PMID:21267068
- St8sia1: (TS23, RNA in situ) PMID:21267068
- D930030O05Rik: (TS23, RNA in situ) PMID:21267068
- Tprg1l: (TS23, RNA in situ) PMID:21267068
- Dubr: (TS23, RNA in situ) PMID:21267068
- Hoxb3 (homeobox B3): (TS23, RNA in situ) PMID:21267068
- Adcyap1: (TS23, RNA in situ) PMID:21267068
- Fam180a (family with sequence similarity 180, member A): (TS23, RNA in situ) PMID:21267068
- Timm8b: (TS23, RNA in situ) PMID:21267068
- Bmerb1: (TS23, RNA in situ) PMID:21267068
- Cbln2: (TS23, RNA in situ) PMID:21267068
- Ptpn5: (TS23, RNA in situ) PMID:21267068
- 4732419C18Rik: (TS23, RNA in situ) PMID:21267068
- Trio: (TS23, RNA in situ) PMID:21267068
- Gm5094: (TS23, RNA in situ) PMID:21267068
- Fxyd6: (TS23, RNA in situ) PMID:21267068
- Arhgdig (Rho GDP dissociation inhibitor gamma): (TS23, RNA in situ) PMID:21267068
- Thsd7b (thrombospondin, type I, domain containing 7B): (TS21, RNA in situ) PMID:16139508
- Fyn: (TS20, immunohistochemistry)
- Cyb5rl: (TS23, RNA in situ) PMID:21267068
- Tes (testin LIM domain protein): (TS23, RNA in situ) PMID:21267068
- Itpk1: (TS23, RNA in situ) PMID:21267068
- Mapt: (TS23, RNA in situ) PMID:21267068
- Zwint: (TS23, RNA in situ) PMID:21267068
- Gdi2: (TS24, RNA in situ) PMID:7543319
- Cdh2: (TS23, RNA in situ) PMID:21267068
- Agtpbp1: (TS23, RNA in situ) PMID:21267068
- Id4: (TS17, RNA in situ) PMID:8989524
- Hes1: (TS17, immunohistochemistry) PMID:16508307
- Ccdc184: (TS23, RNA in situ) PMID:21267068
- Ccdc148: (TS23, RNA in situ) PMID:21267068
- Ist1: (TS23, RNA in situ) PMID:21267068
- Nt5c3 (5'-nucleotidase, cytosolic III): (TS23, RNA in situ) PMID:21267068
- Csdc2: (TS23, RNA in situ) PMID:21267068
- Tyro3: (TS23, RNA in situ) PMID:21267068
- Arnt2 (aryl hydrocarbon receptor nuclear translocator 2): (TS23, RNA in situ) PMID:21267068
- Pcbp3 (poly(rC) binding protein 3): (TS23, RNA in situ) PMID:21267068
- Camk2d: (TS23, RNA in situ) PMID:21267068
- Rab6b: (TS23, RNA in situ) PMID:21267068
- Proser2 (proline and serine rich 2): (TS23, RNA in situ) PMID:21267068
- Pam: (TS23, RNA in situ) PMID:21267068
- Extl3: (TS23, RNA in situ) PMID:21267068
- Isl2: (TS23, RNA in situ) PMID:21267068
- Stk10: (TS23, RNA in situ) PMID:21267068
- Mapk10: (TS23, RNA in situ) PMID:21267068
- Plagl2: (TS17, RNA in situ) PMID:16193498
- Mgat4b: (TS23, RNA in situ) PMID:21267068
- Bltp2: (TS23, RNA in situ) PMID:21267068
- Sod2: (TS23, RNA in situ) PMID:21267068
- Fgr: (TS20, immunohistochemistry)
- Asic3: (TS23, RNA in situ) PMID:21267068
- Larp1: (TS22, RNA in situ) PMID:10878606
- Atp6v1a: (TS23, RNA in situ) PMID:21267068
- Sorbs1: (TS23, RNA in situ) PMID:21267068
- Zmat4 (zinc finger, matrin type 4): (TS23, RNA in situ) PMID:21267068
- Tsbp1: (TS23, RNA in situ) PMID:21267068
- Sez6l2: (TS23, RNA in situ) PMID:21267068
- Rbm48 (RNA binding motif protein 48): (TS23, RNA in situ) PMID:21267068
- Nrxn1: (TS23, RNA in situ) PMID:21267068
- Phyh: (TS23, RNA in situ) PMID:21267068
- Tmem120a: (TS23, RNA in situ) PMID:21267068
- Nsf: (TS23, RNA in situ) PMID:21267068
- Lpar2: (TS23, RNA in situ) PMID:21267068
- Tle4: (TS23, RNA in situ) PMID:21267068
- Faah: (TS23, RNA in situ) PMID:21267068
- Mbnl2: (TS23, RNA in situ) PMID:21267068
- Csmd2: (TS23, RNA in situ) PMID:21267068
- Klhl34 (kelch-like 34): (TS23, RNA in situ) PMID:21267068
- Tub: (TS19, RNA in situ) PMID:9700199
- Rnf14: (TS23, RNA in situ) PMID:21267068
- Bcl7a: (TS23, RNA in situ) PMID:21267068
- Me2 (malic enzyme 2, NAD(+)-dependent, mitochondrial): (TS23, RNA in situ) PMID:21267068
- Rnf138: (TS23, RNA in situ) PMID:21267068
- Ica1: (TS23, RNA in situ) PMID:21267068
- Cplx1: (TS23, RNA in situ) PMID:21267068
- Abcg4: (TS23, RNA in situ) PMID:21267068
- Clasp2: (TS23, RNA in situ) PMID:21267068
- Ap2a1: (TS23, RNA in situ) PMID:21267068
- Scrn1: (TS23, RNA in situ) PMID:21267068
- Snca: (TS19, immunohistochemistry) PMID:19885730; (TS22, immunohistochemistry) PMID:19885730; 3 more
- Tmem132a (transmembrane protein 132A): (TS23, RNA in situ) PMID:21267068
- R3hdm2: (TS23, RNA in situ) PMID:21267068
- Rimkla: (TS23, RNA in situ) PMID:21267068
- Trim2: (TS23, RNA in situ) PMID:21267068
- Th: (TS23, RNA in situ) PMID:21267068
- Synj1: (TS23, RNA in situ) PMID:21267068
- Dcps: (TS23, RNA in situ) PMID:21267068
- Gnb4: (TS23, RNA in situ) PMID:21267068
- Kifap3: (TS23, RNA in situ) PMID:21267068
- Fasn: (TS23, RNA in situ) PMID:21267068
- Idh3a (isocitrate dehydrogenase 3 (NAD+) alpha): (TS23, RNA in situ) PMID:21267068
- Ube2j1: (TS23, RNA in situ) PMID:21267068
- Cdh1 (cadherin 1): (TS23, RNA in situ) PMID:21267068
- Pik3cd: (TS23, RNA in situ) PMID:21267068
- Mamld1: (TS23, RNA in situ) PMID:21267068
- Exd2: (TS23, RNA in situ) PMID:21267068
- Ret: (TS17, RNA in situ) PMID:8306871
- Itga7: (TS23, RNA in situ) PMID:21267068
- Nacad: (TS23, RNA in situ) PMID:21267068
- Gap43: (TS23, RNA in situ) PMID:21267068
- Usp32: (TS23, RNA in situ) PMID:21267068
- Sergef: (TS23, RNA in situ) PMID:21267068
- Evx2: (TS23, RNA in situ) PMID:21267068
- Prox2: (TS23, RNA in situ) PMID:21267068
- E030030I06Rik: (TS23, RNA in situ) PMID:21267068
- Trp53inp2: (TS17, RNA in situ) PMID:17238154
- Atl2: (TS23, RNA in situ) PMID:21267068
- Cpt1a: (TS23, RNA in situ) PMID:21267068
- Pkia: (TS23, RNA in situ) PMID:21267068
- Cdk16: (TS23, RNA in situ) PMID:21267068
- Dvl3: (TS23, RNA in situ) PMID:21267068
- Runx3: (TS17, immunohistochemistry) PMID:11731260
- Slc25a38: (TS23, RNA in situ) PMID:21267068
- Ptdss1: (TS23, RNA in situ) PMID:21267068
- Rprm: (TS23, RNA in situ) PMID:21267068
- Gria2: (TS23, RNA in situ) PMID:21267068
- Cstf3: (TS23, RNA in situ) PMID:21267068
- Sh3glb2: (TS23, RNA in situ) PMID:21267068
- Bex2 (brain expressed X-linked 2): (TS23, RNA in situ) PMID:21267068
- Ier3ip1: (TS23, RNA in situ) PMID:21267068
- Trpc4: (TS22, RT-PCR) PMID:17480026; (TS26, RT-PCR) PMID:17480026; 3 more
- Camsap2: (TS23, RNA in situ) PMID:21267068
- Snx11: (TS23, RNA in situ) PMID:21267068
- Snap25: (TS23, RNA in situ) PMID:21267068
- Trpm4: (TS27, RT-PCR) PMID:19850157; (TS28, RT-PCR) PMID:19850157
- Wrnip1: (TS23, RNA in situ) PMID:21267068
- Hck: (TS20, immunohistochemistry)
- Mapk1ip1: (TS23, RNA in situ) PMID:21267068
- Cxxc4: (TS23, RNA in situ) PMID:21267068
- Rnpc3: (TS23, RNA in situ) PMID:21267068
- Sarm1: (TS23, RNA in situ) PMID:21267068
- Rnf8: (TS23, RNA in situ) PMID:21267068
- Tbpl1: (TS23, RNA in situ) PMID:21267068
- Maob: (TS23, RNA in situ) PMID:21267068
- Map2: (TS23, RNA in situ) PMID:21267068
- Akt3: (TS23, RNA in situ) PMID:21267068
- Gdi1: (TS24, RNA in situ) PMID:7543319
- Ciapin1 (cytokine induced apoptosis inhibitor 1): (TS23, RNA in situ) PMID:21267068
- Gabbr1: (TS23, RNA in situ) PMID:21267068
- Ntrk3: (TS17, RNA in situ) PMID:18848646; (TS25, RNA in situ) PMID:8223273; 1 more
- Fbxo9: (TS23, RNA in situ) PMID:21267068
- Sall1: (TS17, RNA in situ) PMID:11231076; (TS16, RNA in situ) PMID:11231076
- Svop: (TS23, RNA in situ) PMID:21267068
- Prnp: (TS23, RNA in situ) PMID:21267068
- Letmd1: (TS23, RNA in situ) PMID:21267068
- Kif21a (kinesin family member 21A): (TS23, RNA in situ) PMID:21267068
- Atp11a (ATPase, class VI, type 11A): (TS23, RNA in situ) PMID:21267068
- Vav3: (TS23, RNA in situ) PMID:21267068
- Cacnb1: (TS23, RNA in situ) PMID:21267068
- Pgap4: (TS23, RNA in situ) PMID:21267068
- Ubash3b: (TS23, RNA in situ) PMID:21267068
- Rmp64: (TS23, RNA in situ) PMID:21267068
- Ncam1: (TS23, RNA in situ) PMID:21267068
- Sgcb: (TS23, RNA in situ) PMID:21267068
- Camk2b: (TS23, RNA in situ) PMID:21267068
- Psmb1: (TS23, RNA in situ) PMID:21267068
- Nrp1: (TS18, RNA in situ) PMID:8748368; (TS18, immunohistochemistry) PMID:8748368
- Crat: (TS23, RNA in situ) PMID:21267068
- Acsl1: (TS23, RNA in situ) PMID:21267068
- Mical3: (TS23, RNA in situ) PMID:21267068
- Acadl: (TS23, RNA in situ) PMID:21267068
- Ggt7: (TS23, RNA in situ) PMID:21267068
- Hspa4l: (TS23, RNA in situ) PMID:21267068
- Islr2: (TS17, RNA in situ) PMID:18848646
- Acat2: (TS23, RNA in situ) PMID:21267068
- 5031439G07Rik (RIKEN cDNA 5031439G07 gene): (TS23, RNA in situ) PMID:21267068
- 4732414G09Rik: (TS23, RNA in situ) PMID:21267068
- Kif2a: (TS23, RNA in situ) PMID:21267068
- Dnajb5: (TS23, RNA in situ) PMID:21267068
- Tmem33: (TS23, RNA in situ) PMID:21267068
- Zfp280d: (TS23, RNA in situ) PMID:21267068
- Cend1: (TS23, RNA in situ) PMID:21267068
- Ssc5d: (TS23, RNA in situ) PMID:21267068
- Ttc9b: (TS23, RNA in situ) PMID:21267068
- Slc25a39: (TS23, RNA in situ) PMID:21267068
- Tmem245: (TS23, RNA in situ) PMID:21267068
- Lancl2: (TS23, RNA in situ) PMID:21267068
- Zfp954: (TS23, RNA in situ) PMID:21267068
- Tmem45b: (TS23, RNA in situ) PMID:21267068
- Cd200: (TS23, RNA in situ) PMID:21267068
- Kcna5: (TS23, RNA in situ) PMID:21267068
- Sc5d: (TS23, RNA in situ) PMID:21267068
- Crip2: (TS23, RNA in situ) PMID:21267068
- Ndrg2: (TS23, RNA in situ) PMID:21267068
- Zcchc7: (TS23, RNA in situ) PMID:21267068
- Ndn: (TS20, RNA in situ) PMID:14643685
- Ddhd1: (TS23, RNA in situ) PMID:21267068
- Asic2: (TS23, RNA in situ) PMID:21267068
- Frmd5: (TS23, RNA in situ) PMID:21267068
- Fig4: (TS23, RNA in situ) PMID:21267068
- Tpd52: (TS23, RNA in situ) PMID:21267068
- Ubr5: (TS23, RNA in situ) PMID:21267068
- Dclk2: (TS23, RNA in situ) PMID:21267068
- Ralgds: (TS23, RNA in situ) PMID:21267068
- Krt2: (TS23, RNA in situ) PMID:21267068
- P2rx3: (TS19, immunohistochemistry) PMID:12351197; (TS23, RNA in situ) PMID:21267068; 3 more
- Farsb: (TS23, RNA in situ) PMID:21267068
- Scn2b: (TS23, RNA in situ) PMID:21267068
- Akap6: (TS23, RNA in situ) PMID:21267068
- Ftsj3: (TS23, RNA in situ) PMID:21267068
- Arpp21: (TS23, RNA in situ) PMID:21267068
- Unc13a: (TS23, RNA in situ) PMID:21267068
- Slc22a4: (TS23, RNA in situ) PMID:21267068
- Rbm46: (TS23, RNA in situ) PMID:21267068
- Lrfn4: (TS17, RNA in situ) PMID:18848646
- Por: (TS23, RNA in situ) PMID:21267068
- Bicd2: (TS23, RNA in situ) PMID:21267068
- Dgkg: (TS23, RNA in situ) PMID:21267068
- Lin7a: (TS23, RNA in situ) PMID:21267068
- Ahcyl2: (TS23, RNA in situ) PMID:21267068
- Nefl: (TS23, RNA in situ) PMID:21267068
- Gm9387: (TS23, RNA in situ) PMID:21267068
- A830039N20Rik: (TS23, RNA in situ) PMID:21267068
- Stau2: (TS23, RNA in situ) PMID:21267068
- Carmil3: (TS23, RNA in situ) PMID:21267068
- Eif2b1: (TS23, RNA in situ) PMID:21267068
- Hcn3: (TS23, RNA in situ) PMID:21267068
- Acly: (TS23, RNA in situ) PMID:21267068
- Osgin1: (TS23, RNA in situ) PMID:21267068
- Ccdc188: (TS23, RNA in situ) PMID:21267068
- Nrg1: (TS16, RNA in situ) PMID:9342050
- Fgf13: (TS17, RNA in situ) PMID:9232594; (TS22, RNA in situ) PMID:9232594
- App: (TS17, immunohistochemistry) PMID:8207383; (TS20, immunohistochemistry) PMID:8207383; 1 more
- Aplp1: (TS23, RNA in situ) PMID:21267068
- Aldoart2: (TS23, RNA in situ) PMID:21267068
- Plppr2: (TS23, RNA in situ) PMID:21267068
- Wdr47: (TS23, RNA in situ) PMID:21267068
- Mtus2: (TS23, RNA in situ) PMID:21267068
- Atp6v0d1: (TS23, RNA in situ) PMID:21267068
- Plppr3: (TS23, RNA in situ) PMID:21267068
- Rapgef6: (TS23, RNA in situ) PMID:21267068
- Enox1: (TS23, RNA in situ) PMID:21267068
- Gabrg2: (TS23, RNA in situ) PMID:21267068
- Slc30a9: (TS23, RNA in situ) PMID:21267068
- Paxbp1: (TS23, RNA in situ) PMID:21267068
- Esrra: (TS23, RNA in situ) PMID:9256346; (TS25, RNA in situ) PMID:9256346; 1 more
- Eno2: (TS23, RNA in situ) PMID:21267068
- Rasal2: (TS23, RNA in situ) PMID:21267068
- Zmiz2: (TS23, RNA in situ) PMID:21267068
- Homer2: (TS23, RNA in situ) PMID:21267068
- Pcdhb9: (TS23, RNA in situ) PMID:21267068
- Camk2g: (TS23, RNA in situ) PMID:21267068
- Pepd: (TS23, RNA in situ) PMID:21267068
- Mab21l1: (TS23, RNA in situ) PMID:21267068
- L3mbtl1: (TS23, RNA in situ) PMID:21267068
- Slc36a1: (TS23, RNA in situ) PMID:21267068
- Dhx9: (TS23, RNA in situ) PMID:21267068
- Pgm2l1: (TS23, RNA in situ) PMID:21267068
- Tnfrsf21: (TS23, RNA in situ) PMID:21267068
- Dlgap2: (TS23, RNA in situ) PMID:21267068
- Lrrtm1: (TS23, RNA in situ) PMID:21267068
- Zfp663: (TS23, RNA in situ) PMID:21267068
- Ubr3: (TS23, RNA in situ) PMID:21267068
- Hcfc1r1: (TS23, RNA in situ) PMID:21267068
- Atp2b2: (TS23, RNA in situ) PMID:21267068
- Chrna3: (TS23, RNA in situ) PMID:21267068
- Vps29: (TS23, RNA in situ) PMID:21267068
- Senp5: (TS23, RNA in situ) PMID:21267068
- Zhx3: (TS23, RNA in situ) PMID:21267068
- Bbs9: (TS23, RNA in situ) PMID:21267068
- Wsb1: (TS23, RNA in situ) PMID:21267068
- Mir300: (TS23, RNA in situ) PMID:21267068
- Lrrc8d: (TS23, RNA in situ) PMID:21267068
- Plxna4: (TS23, RNA in situ) PMID:21267068
- Klhl5: (TS23, RNA in situ) PMID:21267068
- Aacs: (TS23, RNA in situ) PMID:21267068
- S100a10: (TS17, RNA in situ) PMID:15979417; (TS23, RNA in situ) PMID:21267068
- Atp6v1g1: (TS23, RNA in situ) PMID:21267068
- Lck: (TS20, immunohistochemistry)
- Leng9: (TS23, RNA in situ) PMID:21267068
- Slc8a1 (solute carrier family 8 (sodium/calcium exchanger), member 1): (TS23, RNA in situ) PMID:21267068
- Creld1: (TS23, RNA in situ) PMID:21267068
- Kif3b: (TS23, RNA in situ) PMID:21267068
- Msmo1: (TS23, RNA in situ) PMID:21267068
- Coch: (TS23, RNA in situ) PMID:21267068
- Armh4: (TS23, RNA in situ) PMID:21267068
- Napb: (TS23, RNA in situ) PMID:21267068
- Hs6st1 (heparan sulfate 6-O-sulfotransferase 1): (TS23, RNA in situ) PMID:21267068
- Dpp6: (TS23, RNA in situ) PMID:21267068
- Cxadr (coxsackie virus and adenovirus receptor): (TS23, RNA in situ) PMID:21267068
- Shc2: (TS23, RNA in situ) PMID:21267068
- Adap1: (TS23, RNA in situ) PMID:21267068
- Scd3 (stearoyl-coenzyme A desaturase 3): (TS23, RNA in situ) PMID:21267068
- Cisd1: (TS23, RNA in situ) PMID:21267068
- Ntrk2: (TS21, immunohistochemistry) PMID:10207144; (TS17, RNA in situ) PMID:18848646
- Cab39: (TS23, RNA in situ) PMID:21267068
- Riok3: (TS23, RNA in situ) PMID:21267068
- Taf13: (TS23, RNA in situ) PMID:21267068
- Cse1l: (TS23, RNA in situ) PMID:21267068
- C2cd2l: (TS23, RNA in situ) PMID:21267068
- Churc1: (TS23, RNA in situ) PMID:21267068
- Cacng5: (TS23, RNA in situ) PMID:21267068
- Psd: (TS23, RNA in situ) PMID:21267068
- Septin5: (TS17, RNA in situ) PMID:10940632
- Htr3a: (TS21, RNA in situ) PMID:15253936
- Abt1: (TS23, RNA in situ) PMID:21267068
- Tspyl4: (TS23, RNA in situ) PMID:21267068
- Pmm1: (TS23, RNA in situ) PMID:21267068
- Palm3: (TS23, RNA in situ) PMID:21267068
- 9330169B04Rik: (TS23, RNA in situ) PMID:21267068
- Calb1: (TS23, RNA in situ) PMID:21267068
- Tcta: (TS23, RNA in situ) PMID:21267068
- Idh1: (TS23, RNA in situ) PMID:21267068
- Dynll2: (TS23, RNA in situ) PMID:21267068
- Mdga1: (TS23, RNA in situ) PMID:21267068
- Pou4f1: (TS21, RNA in situ) PMID:15253936
- Olfm2: (TS23, RNA in situ) PMID:21267068
- Ntrk1: (TS23, RNA in situ) PMID:21267068; (TS21, immunohistochemistry) PMID:10207144; 3 more
- Ttbk2: (TS23, RNA in situ) PMID:21267068
- Prpf18: (TS23, RNA in situ) PMID:21267068
- Fabp5 (fatty acid binding protein 5, epidermal): (TS23, RNA in situ) PMID:21267068
- Slc20a1: (TS23, RNA in situ) PMID:21267068
- Ptpn3 (protein tyrosine phosphatase, non-receptor type 3): (TS23, RNA in situ) PMID:21267068
- Jak2: (TS23, RNA in situ) PMID:21267068
- Padi3: (TS23, RNA in situ) PMID:21267068
- Trappc6b: (TS23, RNA in situ) PMID:21267068
- Ngly1: (TS23, RNA in situ) PMID:21267068
- Lpin1: (TS23, RNA in situ) PMID:21267068
- Psmc4: (TS23, RNA in situ) PMID:21267068
- Fam199x: (TS23, RNA in situ) PMID:21267068
- Fam89b: (TS23, RNA in situ) PMID:21267068
- Trpm3: (TS27, RT-PCR) PMID:19850157; (TS28, RT-PCR) PMID:19850157
- Magec2: (TS23, RNA in situ) PMID:21267068
- Sacs: (TS23, RNA in situ) PMID:21267068
- Slc2a10: (TS23, RNA in situ) PMID:21267068
- Tbx3: (TS23, RNA in situ) PMID:21267068
- Tmem35a: (TS23, RNA in situ) PMID:21267068
- Hs3st2: (TS23, RNA in situ) PMID:21267068
- Satb1: (TS23, RNA in situ) PMID:21267068
- Rgs7: (TS23, RNA in situ) PMID:21267068
- Csnk1e: (TS23, RNA in situ) PMID:21267068
- Acsl4: (TS23, RNA in situ) PMID:21267068
- Tmem130: (TS23, RNA in situ) PMID:21267068
- Faap100: (TS23, RNA in situ) PMID:21267068
- Lep: (TS23, RNA in situ) PMID:21267068
- Eps15: (TS20, RNA in situ) PMID:7566980; (TS23, RNA in situ) PMID:21267068
- Kif1a: (TS23, RNA in situ) PMID:21267068
- Ate1: (TS23, RNA in situ) PMID:21267068
- Syt16: (TS23, RNA in situ) PMID:21267068
- Cadps: (TS23, RNA in situ) PMID:21267068
- Gpatch3: (TS23, RNA in situ) PMID:21267068
- Atrn: (TS23, RNA in situ) PMID:21267068
- Zfp46: (TS23, RNA in situ) PMID:21267068
- Polr2l (polymerase (RNA) II (DNA directed) polypeptide L): (TS23, RNA in situ) PMID:21267068
- Pacs2: (TS23, RNA in situ) PMID:21267068
- Tle1: (TS23, RNA in situ) PMID:21267068
- Ndufs5-ps: (TS23, RNA in situ) PMID:21267068
- Get1: (TS23, RNA in situ) PMID:21267068
- Zc2hc1a: (TS23, RNA in situ) PMID:21267068
- Psmd12: (TS23, RNA in situ) PMID:21267068
- Pcgf1: (TS19, RNA in situ) PMID:11287196; (TS23, RNA in situ) PMID:21267068
- Postn (periostin, osteoblast specific factor): (TS26, immunohistochemistry) PMID:18040074; (TS21, immunohistochemistry) PMID:18040074; 2 more
- Maoa: (TS23, RNA in situ) PMID:21267068
- Acaca: (TS23, RNA in situ) PMID:21267068
- Kidins220: (TS23, RNA in situ) PMID:21267068
- Sncg (synuclein, gamma): (TS23, RNA in situ) PMID:21267068; (TS18, RNA in situ) PMID:9801372
- Fhod3: (TS23, RNA in situ) PMID:21267068
- Crtac1: (TS23, RNA in situ) PMID:21267068
- Aspa: (TS23, RNA in situ) PMID:21267068
- Ednrb (endothelin receptor type B): (TS17, knock-in reporter) PMID:12812796; (TS19, knock-in reporter) PMID:12812796; 1 more
- Ephx1: (TS23, RNA in situ) PMID:21267068
- Jup: (TS23, RNA in situ) PMID:21267068
- Pgap6: (TS23, RNA in situ) PMID:21267068
- Comt: (TS23, RNA in situ) PMID:21267068
- Shtn1: (TS23, RNA in situ) PMID:21267068
- Mtcl1: (TS23, RNA in situ) PMID:21267068
- Kif5a: (TS23, RNA in situ) PMID:21267068
- Erbb3: (TS23, RNA in situ) PMID:21267068; (TS17, RNA in situ) PMID:25038043
- Sike1: (TS23, RNA in situ) PMID:21267068
- Cops5: (TS23, RNA in situ) PMID:21267068
- Pisd-ps3: (TS23, RNA in situ) PMID:21267068
- Madd: (TS23, RNA in situ) PMID:21267068
- Trp53i11: (TS23, RNA in situ) PMID:21267068
- Wdr7: (TS23, RNA in situ) PMID:21267068
- Trpc7: (TS27, RT-PCR) PMID:17480026; (TS26, RT-PCR) PMID:17480026; 3 more
- Slc43a2: (TS23, RNA in situ) PMID:21267068
- Wdfy3: (TS23, RNA in situ) PMID:21267068
- Zfhx3: (TS23, RNA in situ) PMID:21267068
- Shf: (TS23, RNA in situ) PMID:21267068
- Mapk8ip1: (TS23, RNA in situ) PMID:21267068
- AU021063 (expressed sequence AU021063): (TS23, RNA in situ) PMID:21267068
- Slitrk2: (TS23, RNA in situ) PMID:21267068
- Yes1: (TS20, immunohistochemistry)
- Rgl2: (TS23, RNA in situ) PMID:21267068
- Paqr4: (TS23, RNA in situ) PMID:21267068
- Cpt1c: (TS23, RNA in situ) PMID:21267068
- Crabp2: (TS26, RNA in situ) PMID:1333403
- Tusc3: (TS23, RNA in situ) PMID:21267068
- Lrfn5: (TS17, RNA in situ) PMID:18848646; (TS23, RNA in situ) PMID:21267068
- Ncoa6: (TS23, RNA in situ) PMID:21267068
- Emb: (TS23, RNA in situ) PMID:21267068
- Flot1: (TS23, RNA in situ) PMID:21267068
- Ifi44l: (TS23, RNA in situ) PMID:21267068
- Trpc2: (TS22, RT-PCR) PMID:17480026; (TS27, RT-PCR) PMID:17480026; 3 more
- Zfp57: (TS23, RNA in situ) PMID:21267068
- Polb: (TS23, RNA in situ) PMID:21267068
- Gpc1: (TS23, RNA in situ) PMID:21267068
- Macf1: (TS23, RNA in situ) PMID:21267068
- Ppp1r21: (TS23, RNA in situ) PMID:21267068
- Parm1: (TS23, RNA in situ) PMID:21267068
- Aktip: (TS23, RNA in situ) PMID:21267068
- Magi3: (TS23, RNA in situ) PMID:21267068
- Prph: (TS20, RNA in situ) PMID:16236524; (TS17, RNA in situ) PMID:16236524
- Arf4: (TS23, RNA in situ) PMID:21267068
- Fdps: (TS23, RNA in situ) PMID:21267068
- Rnasek: (TS23, RNA in situ) PMID:21267068
- Lyn: (TS20, immunohistochemistry)
- Crocc2: (TS23, RNA in situ) PMID:21267068
- Trpm5: (TS27, RT-PCR) PMID:19850157; (TS28, RT-PCR) PMID:19850157
- Eloc: (TS23, RNA in situ) PMID:21267068
- Strbp (spermatid perinuclear RNA binding protein): (TS23, RNA in situ) PMID:21267068
- Cgref1: (TS23, RNA in situ) PMID:21267068
- Tap1: (TS23, RNA in situ) PMID:21267068
- Hdac4: (TS23, RNA in situ) PMID:21267068
- Btbd3: (TS23, RNA in situ) PMID:21267068
- Tlcd3b: (TS23, RNA in situ) PMID:21267068
- Fry: (TS23, RNA in situ) PMID:21267068
- Zfp972: (TS23, RNA in situ) PMID:21267068
- Sostdc1: (TS23, RNA in situ) PMID:21267068
- Zcchc12: (TS23, RNA in situ) PMID:21267068
- Ppp1r1c: (TS23, RNA in situ) PMID:21267068; (TS21, RNA in situ) PMID:16139508
- Zfp647: (TS23, RNA in situ) PMID:21267068
- Tubg2: (TS23, RNA in situ) PMID:21267068
- Pla2g5 (phospholipase A2, group V): (TS23, RNA in situ) PMID:21267068
- Rnf208: (TS23, RNA in situ) PMID:21267068
- Ppme1: (TS23, RNA in situ) PMID:21267068
- Acyp2: (TS23, RNA in situ) PMID:21267068
- Psmb3: (TS23, RNA in situ) PMID:21267068
- Vps8 (VPS8 CORVET complex subunit): (TS23, RNA in situ) PMID:21267068
- Galnt14: (TS23, RNA in situ) PMID:21267068
- Hoxb5: (TS16, immunohistochemistry) PMID:1292750; (TS16, immunohistochemistry) PMID:1353982; 1 more
- Nob1: (TS23, RNA in situ) PMID:21267068
- Noc3l: (TS23, RNA in situ) PMID:21267068
- Reep2: (TS23, RNA in situ) PMID:21267068
- Gabarapl1: (TS23, RNA in situ) PMID:21267068
- Dcx (doublecortin): (TS23, RNA in situ) PMID:21267068
- Tmtc2: (TS23, RNA in situ) PMID:21267068
- Ide: (TS23, RNA in situ) PMID:21267068
- Caskin1: (TS23, RNA in situ) PMID:21267068
- Scoc: (TS23, RNA in situ) PMID:21267068
- Dcun1d4: (TS23, RNA in situ) PMID:21267068
- Fhod1: (TS23, RNA in situ) PMID:21267068
- Nipal3: (TS23, RNA in situ) PMID:21267068
- A230006K03Rik: (TS23, RNA in situ) PMID:21267068
- Cript: (TS23, RNA in situ) PMID:21267068
- Orai2: (TS23, RNA in situ) PMID:21267068
- Limk2: (TS23, RNA in situ) PMID:21267068
- Ppp2r2b: (TS23, RNA in situ) PMID:21267068
- Nutf2: (TS23, RNA in situ) PMID:21267068
- Apbb1: (TS23, RNA in situ) PMID:21267068
- Sanbr: (TS23, RNA in situ) PMID:21267068
- Mapk3 (mitogen-activated protein kinase 3): (TS17, immunohistochemistry) PMID:12925581
- Chst8: (TS23, RNA in situ) PMID:21267068
- 4930555G01Rik: (TS23, RNA in situ) PMID:21267068
- Ankrd24: (TS23, RNA in situ) PMID:21267068
- Drc4: (TS23, RNA in situ) PMID:21267068
- Abr: (TS23, RNA in situ) PMID:21267068
- Atp6v0e2: (TS23, RNA in situ) PMID:21267068
- Usp22: (TS23, RNA in situ) PMID:21267068
- Gng3: (TS23, RNA in situ) PMID:21267068
- Celf3: (TS23, RNA in situ) PMID:21267068
- Atcay (ATCAY kinesin light chain interacting caytaxin): (TS23, RNA in situ) PMID:21267068
- Rfx5: (TS23, RNA in situ) PMID:21267068
- Isl1: (TS19, knock-in reporter) PMID:23906961; (TS21, knock-in reporter) PMID:23906961; 4 more
- Gdf6: (TS23, RNA in situ) PMID:21267068
- Nlrp4c: (TS23, RNA in situ) PMID:21267068
- Rgs10: (TS21, RNA in situ) PMID:15253936
- Nnat: (TS23, RNA in situ) PMID:21267068; (TS17, RNA in situ) PMID:7556909
- Mtmr6: (TS23, RNA in situ) PMID:21267068
- Ugt1a6b: (TS23, RNA in situ) PMID:21267068
- Rap1gap: (TS23, RNA in situ) PMID:21267068
- Klhdc8a (kelch domain containing 8A): (TS23, RNA in situ) PMID:21267068
- Hmgcs2: (TS23, RNA in situ) PMID:21267068
- Dner (delta/notch-like EGF repeat containing): (TS23, RNA in situ) PMID:21267068
- Rps6ka2: (TS23, RNA in situ) PMID:21267068
- Clcn6: (TS23, RNA in situ) PMID:21267068
- Atp6ap1: (TS23, RNA in situ) PMID:21267068
- Rtl6: (TS23, RNA in situ) PMID:21267068
- Amy1: (TS23, RNA in situ) PMID:21267068
- Cox19: (TS23, RNA in situ) PMID:21267068
- Tppp: (TS23, RNA in situ) PMID:21267068
- Pfn2: (TS23, RNA in situ) PMID:21267068
- Lrrn3: (TS17, RNA in situ) PMID:18848646
- Mmp24: (TS23, RNA in situ) PMID:21267068
- Plekha2: (TS23, RNA in situ) PMID:21267068
- Prdm15: (TS23, RNA in situ) PMID:21267068
- Pgk1: (TS23, RNA in situ) PMID:21267068
- Crmp1: (TS23, RNA in situ) PMID:21267068
- Cadm3: (TS23, RNA in situ) PMID:21267068
- Snapc3: (TS23, RNA in situ) PMID:21267068
- Kctd8: (TS23, RNA in situ) PMID:21267068
- Mir138-2: (TS23, RNA in situ) PMID:21267068
- Prkar1b: (TS23, RNA in situ) PMID:21267068
- Firre: (TS23, RNA in situ) PMID:21267068
- Ppp1r18: (TS23, RNA in situ) PMID:21267068
- Rb1cc1: (TS23, RNA in situ) PMID:21267068
- Nap1l2: (TS23, RNA in situ) PMID:21267068
- Mir466g: (TS23, RNA in situ) PMID:21267068
- Vash1: (TS23, RNA in situ) PMID:21267068
- Arxes1: (TS23, RNA in situ) PMID:21267068
- Zscan20: (TS23, RNA in situ) PMID:21267068
- Ywhab (tyrosine 3-monooxygenase/tryptophan 5-monooxygenase activation protein, beta polypeptide): (TS23, RNA in situ) PMID:21267068
- B4galt5: (TS23, RNA in situ) PMID:21267068
- Zfp536: (TS23, RNA in situ) PMID:21267068
- Dbr1 (debranching RNA lariats 1): (TS23, RNA in situ) PMID:21267068
- Ppp2r1a: (TS23, RNA in situ) PMID:21267068
- Bid: (TS23, RNA in situ) PMID:21267068
- Zfp811: (TS23, RNA in situ) PMID:21267068
- Ctse: (TS23, RNA in situ) PMID:21267068
- Nop14: (TS23, RNA in situ) PMID:21267068
- Hey2: (TS23, RNA in situ) PMID:21267068
- 2310065F04Rik: (TS23, RNA in situ) PMID:21267068
- Cc2d1b: (TS23, RNA in situ) PMID:21267068
- Dtna: (TS23, immunohistochemistry) PMID:15261837
- Trpc6: (TS27, RT-PCR) PMID:17480026; (TS26, RT-PCR) PMID:17480026; 3 more
- Oprl1: (TS23, RNA in situ) PMID:21267068
- Zkscan1 (zinc finger with KRAB and SCAN domains 1): (TS23, RNA in situ) PMID:21267068
- Numbl: (TS20, RNA in situ) PMID:9169836
- Nhlrc2: (TS23, RNA in situ) PMID:21267068
- Chd5: (TS23, RNA in situ) PMID:21267068
- Pip5k1c: (TS23, RNA in situ) PMID:21267068
- Smurf1 (SMAD specific E3 ubiquitin protein ligase 1): (TS23, RNA in situ) PMID:21267068
- Tubb4a: (TS23, RNA in situ) PMID:21267068
- Parp6: (TS23, RNA in situ) PMID:21267068
- Exoc4: (TS23, RNA in situ) PMID:21267068
- Tlx3 (T cell leukemia, homeobox 3): (TS16, RNA in situ) PMID:7747804
- Syt1: (TS23, RNA in situ) PMID:21267068
- Dstn: (TS23, RNA in situ) PMID:21267068
- Cxcl14: (TS17, RNA in situ) PMID:21038449
- Casz1: (TS23, RNA in situ) PMID:21267068
- Zgpat: (TS23, RNA in situ) PMID:21267068
- Cd96: (TS23, RNA in situ) PMID:21267068
